microRNA set: basement membrane assembly (GO:0070831)
Species: Mus musculus
Database: miEAA, GO Annotations indirect mature

microRNAs (4):
- mmu-let-7b-5p
- mmu-miR-9-5p
- mmu-miR-181a-5p
- mmu-miR-124-3p
